Organism: Mus musculus
Source: miEAA, GO Annotations indirect mature

microRNAs (1):
mmu-miR-122-5p

microRNA set: 5-aminolevulinate synthase activity (GO:0003870)
